PD231358
Homo sapiens, Probes & Drugs

Targets (8):
- ALDH1A1 (aldehyde dehydrogenase 1 family member A1): biochemical pActivity 4.4
- IMPA1 (inositol monophosphatase 1): biochemical pActivity 5.45
- KDM4E (lysine demethylase 4E): biochemical pActivity 4.65
- MAPT (microtubule associated protein tau): biochemical pActivity 5.65
- NPC1 (NPC intracellular cholesterol transporter 1): biochemical pActivity 5.45
- RAB9A (RAB9A, member RAS oncogene family): biochemical pActivity 5.4
- SMN1 (survival of motor neuron 1, telomeric): biochemical pActivity 4.45
- TGR: biochemical pActivity 4.65
